Organism: Homo sapiens
Source: Harmonizome dataset WikiPathways Pathways 2024
Set type: pathway
Association: protein-pathway associations from curated pathways
Measurement: association by literature curation

Genes (72):
- NSDHL (NAD(P) dependent 3-beta-hydroxysteroid dehydrogenase NSDHL)
- OSBPL5 (oxysterol binding protein like 5)
- ANGPTL3 (angiopoietin like 3)
- SOAT1 (sterol O-acyltransferase 1)
- CYP27A1 (cytochrome P450 family 27 subfamily A member 1)
- LPL (lipoprotein lipase)
- ACAT2 (acetyl-CoA acetyltransferase 2)
- LRPAP1 (LDL receptor related protein associated protein 1)
- APOA2 (apolipoprotein A2)
- LDLRAP1 (low density lipoprotein receptor adaptor protein 1)
- FABP2 (fatty acid binding protein 2)
- APOB (apolipoprotein B)
- MVD (mevalonate diphosphate decarboxylase)
- LBR (lamin B receptor)
- APOC1 (apolipoprotein C1)
- DGAT1 (diacylglycerol O-acyltransferase 1)
- STAR (steroidogenic acute regulatory protein)
- TM7SF2 (transmembrane 7 superfamily member 2)
- MGAT1 (alpha-1,3-mannosyl-glycoprotein 2-beta-N-acetylglucosaminyltransferase)
- MSMO1 (methylsterol monooxygenase 1)
- SORT1 (sortilin 1)
- LIPA (lipase A, lysosomal acid type)
- NPC2 (NPC intracellular cholesterol transporter 2)
- ANGPTL8 (angiopoietin like 8)
- APOE (apolipoprotein E)
- ABCB11 (ATP binding cassette subfamily B member 11)
- PMVK (phosphomevalonate kinase)
- MVK (mevalonate kinase)
- LRP1 (LDL receptor related protein 1)
- NPC1L1 (NPC1 like intracellular cholesterol transporter 1)
- SQLE (squalene epoxidase)
- APOH (apolipoprotein H)
- HMGCS1 (3-hydroxy-3-methylglutaryl-CoA synthase 1)
- LIPG (lipase G, endothelial type)
- NPC1 (NPC intracellular cholesterol transporter 1)
- STARD3 (StAR related lipid transfer domain containing 3)
- ABCG8 (ATP binding cassette subfamily G member 8)
- EBP (EBP cholestenol delta-isomerase)
- MTTP (microsomal triglyceride transfer protein)
- CETP (cholesteryl ester transfer protein)
- APOC3 (apolipoprotein C3)
- PLTP (phospholipid transfer protein)
- FDPS (farnesyl diphosphate synthase)
- CYP7A1 (cytochrome P450 family 7 subfamily A member 1)
- CYP51A1 (cytochrome P450 family 51 subfamily A member 1)
- LSS (lanosterol synthase)
- VDAC1 (voltage dependent anion channel 1)
- MYLIP (myosin regulatory light chain interacting protein)
- FDFT1 (farnesyl-diphosphate farnesyltransferase 1)
- LDLR (low density lipoprotein receptor)
- SCARB1 (scavenger receptor class B member 1)
- APOC2 (apolipoprotein C2)
- HSD17B7 (hydroxysteroid 17-beta dehydrogenase 7)
- LPA (lipoprotein(a))
- DHCR24 (24-dehydrocholesterol reductase)
- CD36 (CD36 molecule (CD36 blood group))
- PCSK9 (proprotein convertase subtilisin/kexin type 9)
- LIPC (lipase C, hepatic type)
- IDI1 (isopentenyl-diphosphate delta isomerase 1)
- DHCR7 (7-dehydrocholesterol reductase)
- ABCA1 (ATP binding cassette subfamily A member 1)
- SLC27A4 (solute carrier family 27 member 4)
- TSPO (translocator protein)
- LCAT (lecithin-cholesterol acyltransferase)
- HMGCR (3-hydroxy-3-methylglutaryl-CoA reductase)
- APOA4 (apolipoprotein A4)
- SC5D (sterol-C5-desaturase)
- VAPA (VAMP associated protein A)
- CIDEB (cell death inducing DFFA like effector b)
- APOA1 (apolipoprotein A1)
- SAR1B (secretion associated Ras related GTPase 1B)
- ABCG5 (ATP binding cassette subfamily G member 5)

Set: Cholesterol metabolism
Link: https://www.wikipathways.org/pathways/WP5304.html
